Organism: Homo sapiens
Source: ChEA3, ARCHS4 co-expression library
Content: the 300 genes whose expression follows the factor's most closely across public RNA-seq samples

Co-expressed genes (300):
DLX1, MOXD1, CDO1, CRB1, DLX2, CKB, NR2E1, DLL1, SLC1A3, TSPAN3, CNN3, FAM181A, DCAF13P3, SNCAIP, HELT, RGS16, PFN2, FEZ1, TTYH1, RCN2, HMGN2, MYO16, COX6B1P4, EPHB1, SLITRK2,
SEPTIN11, RSL24D1P5, HS6ST2, RFX4, FOXG1, YWHAQ, PNMA1, RTN3, GPM6B, PAX3, LIX1, MAGED4B, CREB5, FABP7, PHYHIPL, MTND4LP3, MLC1, ADGRV1, DLL3, PON2, KIRREL2, NTRK2, TUBB2B, SERPINE3, MAGED1,
MAGED2, MFRP, PTPRZ1, VPS45, LRRC3B, TMSB15A, VEPH1, VAX1, VENTXP6, NMNAT3, TSPAN5, CA14, FXYD6, MED22, HEY1, MTCO3P19, RHOJ, TUBA1A, POU3F3, CDH2, MTATP6P19, TUBB2BP1, SYT11, PSPHP1, HMGCS1,
GSTP1P1, WSB1, PCDHB2, SEMA5B, ASCL1, HAT1, GLI3, TUBB2A, NKAIN3, PUF60, ANKRD26P4, DBIP2, DOK5, CHIC2, LDLRAD3, EPHA3, ZNF462, TOX3, MAGED4, TCF12, FAM107A, POU3F4, BMP7, CDC42EP4, SALL1,
GCSHP5, FAM110B, RO60, HDGFP1, JPT1, ANGPTL1, TRAPPC2P7, SFRP5, MANBAL, MOB3B, CNTFR, CRISPLD1, TAF7, AK3P3, SALL3, LHFPL6, GXYLT1P6, MACROH2A2, ABCB6, RTL8C, MECOM, MSMO1, EID1, LAMP5, KCNH7,
DCLK2, PIMREG, FAM182B, GSTA4, SOX11, SCRG1, PMP2, NEK6, KCNN3, VENTXP7, HDAC2, PHGDH, FAM171B, SLC16A9, JAM2, DPYSL5, CROT, LYPD1, FBXL18, DDX5, BTBD17, FZD3, CCDC13, RPE65, SPAG16,
TMEM98, HSF2, BNIP3, PSRC1, PKNOX2, RLBP1, DYNC1I2, TPST1, CDCA7, STOX2, PDPN, NUDT11, MED15P3, SOX4, IDI1, HMGCR, ATP6V0E2, RNF180, RAB8B, CHD7, ACNATP, ITGB8, PCDHGB6, BCAN, NIPSNAP2,
LRRN3, SRR, F2R, DLX6, SLC35F1, DLX5, HACD3, CYP4F32P, VTA1, WFIKKN2, PLPP3, SQLE, ALDH6A1, ST6GALNAC5, TMEM47, CORO1C, PCDHGB4, CBX5, CRH, MAPKBP1, NHSL1, ZKSCAN2, MKRN3, DNER, CCND2,
PLEKHA3, HMGN3, SOX6, MORF4L2P1, SNRPGP10, SNTG1, AIF1L, KATNBL1, ARL6IP6, DPYSL4, KLHL25, ADAMTS3, ZNF574, ACVR2A, SERPINF1, PBK, CLU, SOX1, LRRTM4, WNT7A, TRIM36, ID4, MAGI1, ZNF415P1, SRI,
GATM, BCHE, SOX9, CRMP1, SLC2A12, CCNJ, UFSP2, IFT81, ATXN10, TPGS2, TMPRSS5, VCAM1, PDZRN3, SRP9, NKAIN4, TLE1P1, IGSF11, HES5, NGRN, ELOVL2, CENPV, SEPHS1P1, BRINP2, ADCY8, TMEM169,
SKA2, ACTR3B, NOTCH2NLA, LRP6, PCDHB16, MEGF10, SNN, TUBB3, MAPK4, GHRH, RAB36, MTCO1P49, SERINC4, S1PR1, LRRC17, TLE1, ST8SIA2, FBXO21, JAKMIP2, ZNF260, MED17, TSPAN11, CST3, SPAG9, PRDM13,
COX5BP8, AFF2, NOTCH1, NUDT10, RCN1P2, NCAN, PIK3R3, KDM4D, APBB2, ZDHHC15, PLEKHG1, OTX1, PCBP4, PHOSPHO2, ZNF16, MARCKS, PPP2R1A, MLLT11, ARL6IP1, DCTN6, RHEB, RND3, NPAS3, OTX2P1, TFDP2

Transcription factor: GSX2 (GS homeobox 2)
